# snRNA-activating protein complex

Organism: Danio rerio
Source: Gene Ontology annotations
Aspect: cellular component
Evidence codes: IBA biological aspect of ancestor

A protein complex that recognizes the proximal sequence element of RNA polymerase II and III snRNA promoters.

Genes annotated directly (1):
- snapc4 (small nuclear RNA activating complex, polypeptide 4): part of, IBA

Identifier: GO:0019185
Synonyms: SNAPc
Parent terms: is a transcription regulator complex
